Organism: Schizosaccharomyces pombe
Source: Gene Ontology annotations
Aspect: biological process
Evidence codes: IEA electronic annotation

Genes annotated directly (1):
- erg7 (lanosterol synthase Erg7): involved in, IEA

Further genes annotated to more specific terms (25):
cbr1 ccr1 cyb502 dap1 erg1 erg10 erg11 erg12 erg2 erg24 erg25 erg26 erg27 erg28 erg31 erg32 erg4 erg5 erg6 erg8 erg9 hcs1 hmg1 ins1 oca8

GO term: secondary alcohol biosynthetic process
The chemical reactions and pathways resulting in the formation of secondary alcohol.
Identifier: GO:1902653
Synonyms: secondary alcohol anabolism; secondary alcohol biosynthesis; secondary alcohol formation; secondary alcohol synthesis
Parent terms: is a alcohol biosynthetic process; is a secondary alcohol metabolic process
Child terms with annotated genes: ergosterol biosynthetic process (26)
